Organism: Aspergillus nidulans FGSC A4
Source: Gene Ontology annotations
Aspect: molecular function
Evidence codes: IBA biological aspect of ancestor

Genes annotated directly (2):
- ANIA_01366 (putative AAA family ATPase/60S ribosome export protein Rix7): enables, IBA
- ANIA_01875 (putative C2H2 finger domain protein): enables, IBA

GO term: preribosome binding
Binding to a preribosome.
Identifier: GO:1990275
Parent terms: is a ribonucleoprotein complex binding
